GO term: double-strand break repair via classical nonhomologous end joining
Species: Rattus norvegicus
Database: Gene Ontology annotations
Description: An instance of double-strand break repair via nonhomologous end joining that requires a number of factors important for V(D)J recombination, including the KU70/80 heterodimer (KU), XRCC4, ligase IV, and DNA-PKcs in mammals. It does not produce translocations (as opposed to the alternative nonhomologous end joining).
Identifier: GO:0097680
Synonyms: canonical nonhomologous end joining
Parent terms: is a double-strand break repair via nonhomologous end joining
Aspect: biological process
Evidence codes: IEA electronic annotation; ISO sequence orthology; ISS sequence or structural similarity

Genes annotated directly (5):
- Rnf168 (ring finger protein 168): involved in, ISO
- Lig4 (DNA ligase 4): involved in, ISO
- Bend2 (BEN domain containing 2): acts upstream of or within, ISO
- Zbtb7a (zinc finger and BTB domain containing 7A): involved in, ISS; ISO
- Tp53bp1 (tumor protein p53 binding protein 1): involved in, ISO

Genes annotated directly: involved in, IEA; ISO (6):
Ercc6 Ercc6l2 Ercc8 Topbp1 Uvrag Xrcc6
